# spindle pole centrosome

Organism: Gallus gallus
Source: Gene Ontology annotations
Aspect: cellular component
Evidence codes: IBA biological aspect of ancestor; IEA electronic annotation; ISS sequence or structural similarity

A centrosome from which one pole of a mitotic or meiotic spindle is organized.

Genes annotated directly (5):
- NDE1 (nudE neurodevelopment protein 1): located in, ISS
- SPOUT1 (SPOUT domain containing methyltransferase 1): is active in, IBA | located in, IEA
- TBCCD1 (TBCC domain containing 1): is active in, IBA | located in, IEA
- ABRAXAS2 (abraxas 2, BRISC complex subunit): colocalizes with, IEA
- DLGAP5 (DLG associated protein): is active in, IBA | located in, IEA

Genes annotated directly: located in, IEA (5):
- AURKB (aurora kinase B)
- CEP250 (centrosomal protein 250)
- NUBP2 (nucleotide binding protein 2)
- NUMA1 (nuclear mitotic apparatus protein 1)
- UBXN2B (UBX domain protein 2B)

Identifier: GO:0031616
Parent terms: is a centrosome; part of spindle pole
